# mediastinal lymphadenopathy

Organism: Homo sapiens
Source: Harmonizome dataset HPO Gene-Disease Associations
Set type: phenotype
Association: gene-phenotype associations by mapping disease genes to disease phenotypes
Measurement: association by data aggregation

Swelling of lymph nodes within the mediastinum, the central compartment of the thoracic cavities that contains the heart and the great vessels, the esophagus, and trachea and other structures including lymph nodes. (Human Phenotype Ontology, HP_0100721)

Genes (20):
APOE BCL2 BCL6 BIRC3 CYBA CYBB EWSR1 FOXP1 HLA-DRB1 IL6 LEMD3 MALT1 MIF NCF1 NCF2 NCF4 PORCN PTPN22 RHBDF2 WT1

Link: http://compbio.charite.de/hpoweb/showterm?id=HP:0100721
